Organism: Homo sapiens
Source: Enrichr library Rare Diseases AutoRIF ARCHS4 Predictions
Set type: genes associated with a disease
Resource: https://amp.pharm.mssm.edu/geneshot/

Genes (200):
CLIP3, MAPK8IP2, SIRPA, SYT1, SRCIN1, SLC17A7, DNM1, DLG4, CPLX1, HPCA, APLP1, DLGAP3, SYN1, GNAO1, TLE5, KCNA2, RP5-1187M17.10, SIN3B, MADD, MAP1A, SPTAN1, FAM131B, CA11, UNC5A, GDI1,
ATP1A3, ARL8A, VAMP2, GRIN1, BRSK1, CAMTA2, RIMS3, SPTBN4, KIF5A, RUNDC3A, NPTXR, TOM1L2, KCNH3, CPLX2, MINK1, BSN, NISCH, PAQR6, GABRD, VSNL1, MAP3K10, TUBB4A, NPIPA1, CPNE6, MTURN,
AGAP3, MGRN1, HCN2, SLC22A17, NRXN2, PHF24, NDRG2, FAM168A, ARHGEF11, DNAJB2, CEND1, LENG8, PKD1, CHRM1, CALM3, SEPTIN3, SYN2, SYNGR1, ADGRL1, ARHGEF4, AGAP2, PPFIA3, TMOD2, ZMIZ2, PLEKHM2,
KCNJ4, LMTK3, GAK, YWHAG, NCDN, DIRAS1, ATP2B2, CHN1, NAPB, SBF1, GABBR1, CLIP2, PRR12, SNAP91, KLC2, PNMA8B, CRTC1, PPP1R9B, FBXO41, GIT1, CLSTN3, RAB11FIP4, CAMK1D, NDRG4, RERE,
MAPK8IP1, KCNC1, HECTD4, SYNGAP1, NRGN, TPPP, KNDC1, SRRM2, PPP3R1, PPP2R2C, JPH3, CASKIN1, SCAMP5, PPP1R12C, DOCK3, MCF2L, DLGAP1, SNPH, ITPK1, KCNT1, KIF1A, FAM163B, CBX7, EPB41L1, ADGRB2,
LGI3, MYO9B, SEPTIN5, MAPK8IP3, GAS7, NCS1, AK5, SLC1A2, RALGDS, LYNX1, TMEM59L, CABP1, FAIM2, KIAA0513, CHD5, PRRC2B, SYP, STXBP1, ATN1, KCNQ2, RPH3A, ATP2B3, ASPNAT, MAPT, SNCB,
RAB6B, RAB3A, SLC6A17, MAPRE3, ADAM11, MEGF8, TNK2, CIC, KCNJ9, NYAP1, PRKAR1B, CAMK2A, SNAP25, DIRAS2, KIF3C, FBXL16, MPPED1, PHYHIP, ACAP3, STMN3, ABCA2, ADCY1, ATXN7L3, ZBTB18, PIP5K1C,
HPCAL4, PI4KA, PDZD4, UNC13A, B3GAT1, STX1B, ABR, OLFM1, KCNAB2, IQSEC1, PACSIN1, SV2B, NGEF, CAMK2B, KCNC3, THRA, CADM3, SGSM2, DGKZ, SLC12A5, CAMKK2, TMEM151B, IDS, SLC8A2, PSD

Set: Phelan-McDermid syndrome
